Gene list: Amphetamine Addiction
Species: Homo sapiens
Database: Harmonizome dataset DisGeNET Gene-Disease Associations
Link: https://www.disgenet.org/browser/0/1/0/C0236804
Set type: disease
Association: gene-disease associations curated from genetic association studies
Measurement: genetic association by data aggregation from genome-wide association and other genetic association studies

Genes (80):
FOS, PSD3, SLC6A3, LARGE1, AKT1, MTARC1, NGF, PDE4D, GSTP1, IL10, PCOLCE2, IL2, ARRB2, GRM2, ACHE, CSMD1, RAPGEF5, DRD4, PICK1, ASTN2, MAP2K5, PDYN, DCSTAMP, CDH13, GSTT1,
ADORA2A, CCHCR1, AOAH, ACSL6, TRPM3, MYO5B, AK5, MTARC2, GDNF, NRG1, PDE6C, COMT, PRDM2, NOS1, SLC6A9, CUBN, SGCZ, FOSB, SH3RF3, SNCA, SERPINA5, EPHX1, PROKR2, PRKG1, COL28A1,
HS3ST4, SMYD3, POU5F1, CD55, IL6, RGS17, DRD2, OPRM1, HTR3A, SLC6A4, RELA, BDNF, PDE4B, FHIT, LINGO2, DRD1, CYP2D6, FKBP15, HTR1B, GSTM1, DRD3, ZNF385D, NPY1R, HTR6, USP48,
ZNF423, IL1B, RALY, GABRG2, PLAT
